Organism: Arabidopsis thaliana
Source: Gene Ontology annotations
Aspect: biological process
Evidence codes: IGI genetic interaction

Genes annotated directly (1):
- AT2G38070 (LOW protein: UPF0503-like protein, putative (DUF740)): acts upstream of or within, IGI with AT2G38070, AT3G46990, AT5G01170, AT5G58930 PMID:37607546

GO term: meristemoid mother cell division
The asymmetric cell division by which a meristemoid mother cells (MMC) give rise to a meristemoid and another cell. The other cell may itself become a MMC or may generate an epidermal cell. Any cell that undergoes this type of division is a MMC.
Identifier: GO:0010443
Parent terms: is a cytokinesis by cell plate formation; part of stomatal lineage progression
